Organism: Arabidopsis thaliana
Source: miEAA, miRBase Seed family mature

microRNAs (1):
- ath-miR5013

microRNA set: UUGUGAC
